Set: Clumsiness
Species: Homo sapiens
Database: Enrichr library DisGeNET
Set type: genes associated with a disease
Resource: https://www.disgenet.org

Genes (14):
- ATP7B (ATPase copper transporting beta)
- SLC52A3 (solute carrier family 52 member 3)
- CLN8 (CLN8 transmembrane ER and ERGIC protein)
- RNF125 (ring finger protein 125)
- SLC22A5 (solute carrier family 22 member 5)
- TPP1 (tripeptidyl peptidase 1)
- UBE3A (ubiquitin protein ligase E3A)
- CLN5 (CLN5 lysosomal BMP synthase)
- SLC52A2 (solute carrier family 52 member 2)
- TWNK (twinkle mtDNA helicase)
- PRNP (prion protein (Kanno blood group))
- HEPACAM (hepatic and glial cell adhesion molecule)
- PLA2G6 (phospholipase A2 group VI)
- CAPN3 (calpain 3)
